Organism: Homo sapiens
Source: Human Protein Atlas (part 2 of 2)

Genes, continued:
- TRHR: (group enriched, 40.9 nCPM)
- SLC39A8: (cell type enhanced, 1953.5 nCPM)
- CBLN2: (cell type enhanced, 22.7 nCPM)
- SLC47A2: (cell type enhanced, 113.7 nCPM)
- ESYT3: (cell type enhanced, 38.7 nCPM)
- PYDC5: (cell type enriched, 43.2 nCPM)
- PXT1: (cell type enhanced, 11.4 nCPM)
- NR4A1: (cell type enhanced, 1491.8 nCPM)
- CTHRC1: (cell type enhanced, 43.2 nCPM)
- ASCL4: (cell type enhanced, 2.3 nCPM)
- TSFM (Ts translation elongation factor, mitochondrial): (cell type enhanced, 106.9 nCPM)
- PLEKHG4: (cell type enhanced, 11.4 nCPM)
- PLCG1: (cell type enhanced, 261.5 nCPM)
- XRRA1: (cell type enhanced, 500.3 nCPM)
- STAT1: (cell type enhanced, 2064.9 nCPM)
- RAD51: (cell type enhanced, 52.3 nCPM)
- CFAP92: (cell type enhanced, 145.5 nCPM)
- IRX6: (cell type enhanced, 4.5 nCPM)
- CRHR2: (cell type enhanced, 22.7 nCPM)
- RAB7B: (cell type enhanced, 138.7 nCPM)
- ERFL: (cell type enhanced, 4.5 nCPM)
- INSL6: (cell type enhanced, 186.5 nCPM)
- ENSG00000289768: (group enriched, 34.1 nCPM)
- SMCO3: (group enriched, 22.7 nCPM)
- THUMPD1 (THUMP domain 1 NAT10 acetyltransferase adaptor): (cell type enhanced, 691.3 nCPM)
- ANKRD55: (cell type enhanced, 138.7 nCPM)
- C1R: (cell type enhanced, 45.5 nCPM)
- RUMY4: (cell type enhanced, 4.5 nCPM)
- HOOK2: (cell type enriched, 3431.7 nCPM)
- RAB44: (cell type enhanced, 61.4 nCPM)
- GFM1: (cell type enhanced, 313.8 nCPM)
- LEKR1: (cell type enhanced, 143.3 nCPM)
- KIF24: (cell type enhanced, 50.0 nCPM)
- ADGRF3: (cell type enhanced, 63.7 nCPM)
- MARS1 (methionyl-tRNA synthetase 1): (cell type enhanced, 409.3 nCPM)
- C1QTNF7: (cell type enhanced, 50.0 nCPM)
- FSIP1: (cell type enhanced, 666.3 nCPM)
- EME2: (group enriched, 366.1 nCPM)
- MMACHC: (cell type enhanced, 22.7 nCPM)
- CHERP (calcium homeostasis endoplasmic reticulum protein): (cell type enhanced, 6.8 nCPM)
- KIRREL2: (cell type enhanced, 27.3 nCPM)
- DNMT3L: (group enriched, 20.5 nCPM)
- KCNJ10: (cell type enhanced, 125.1 nCPM)
- ARHGAP45: (cell type enhanced, 156.9 nCPM)
- ENSG00000280778: (cell type enhanced, 4.5 nCPM)
- BNC2: (cell type enhanced, 1071.1 nCPM)
- PKD2L2: (cell type enhanced, 156.9 nCPM)
- PHLDB2: (cell type enhanced, 1132.5 nCPM)
- HSPA12B: (cell type enhanced, 9.1 nCPM)
- ANGPTL7: (cell type enhanced, 6.8 nCPM)
- MFSD1: (cell type enhanced, 686.8 nCPM)
- C3orf49: (cell type enhanced, 15.9 nCPM)
- MSH6: (cell type enhanced, 261.5 nCPM)
- ASIP: (cell type enhanced, 45.5 nCPM)
- SHC4: (cell type enhanced, 84.1 nCPM)
- DHFR2: (cell type enhanced, 45.5 nCPM)
- OR2D3: (cell type enhanced, 2.3 nCPM)
- MCUB: (cell type enhanced, 191.0 nCPM)
- CNOT12 (CCR4-NOT transcription complex subunit 12): (cell type enhanced, 118.3 nCPM)
- SLC26A5 (solute carrier family 26 member 5): (cell type enhanced, 97.8 nCPM)
- ENSG00000258529: (cell type enhanced, 2.3 nCPM)
- CBS: (group enriched, 4.5 nCPM)
- ERAP1: (group enriched, 1557.8 nCPM)
- NOC3L: (cell type enhanced, 109.2 nCPM)
- TM6SF1 (transmembrane 6 superfamily member 1): (cell type enhanced, 54.6 nCPM)
- PPARGC1B: (cell type enhanced, 122.8 nCPM)
- CGGBP1: (cell type enhanced, 482.1 nCPM)
- INMT: (cell type enhanced, 4.5 nCPM)
- DENND3: (cell type enhanced, 197.9 nCPM)
- ADAMTS9: (cell type enhanced, 891.5 nCPM)
- SCN10A: (cell type enhanced, 2.3 nCPM)
- MYH4: (group enriched, 11.4 nCPM)
- KCNQ1 (potassium voltage-gated channel subfamily Q member 1): (group enriched, 2417.4 nCPM)
- TMPRSS9 (transmembrane serine protease 9): (cell type enhanced, 40.9 nCPM)
- FEZ2: (cell type enhanced, 818.7 nCPM)
- ALOX15: (cell type enhanced, 45.5 nCPM)
- BDNF: (cell type enhanced, 59.1 nCPM)
- BCL2L12: (cell type enhanced, 102.3 nCPM)
- PSD: (cell type enhanced, 106.9 nCPM)
- SIGLEC15: (cell type enhanced, 4.5 nCPM)
- BTBD2: (cell type enhanced, 125.1 nCPM)
- SERHL2 (serine hydrolase like 2): (cell type enhanced, 79.6 nCPM)
- CIROP: (group enriched, 2.3 nCPM)
- AKT1S1: (cell type enhanced, 2.3 nCPM)
- ENSG00000291239: (group enriched, 13.6 nCPM)
- IRGM: (cell type enhanced, 31.8 nCPM)
- TSNAXIP1: (cell type enhanced, 43.2 nCPM)
- ENSG00000251184: (cell type enhanced, 11.4 nCPM)
- FCMR: (cell type enhanced, 91.0 nCPM)
- ENSG00000282278: (cell type enhanced, 991.5 nCPM)
- OR51I2 (olfactory receptor family 51 subfamily I member 2): (cell type enhanced, 6.8 nCPM)
- SLC9A3: (group enriched, 50.0 nCPM)
- JSRP1: (group enriched, 100.1 nCPM)
- MDFIC2: (cell type enhanced, 4.5 nCPM)
- FAM110B: (cell type enhanced, 218.3 nCPM)
- IL31: (cell type enhanced, 4.5 nCPM)
- C4B: (cell type enhanced, 2.3 nCPM)
- SPRN: (cell type enhanced, 2.3 nCPM)
- SRCAP: (cell type enhanced, 15.9 nCPM)
- FOXO6: (cell type enhanced, 4.5 nCPM)
- LRTM1: (cell type enhanced, 216.0 nCPM)
- NUDT13: (cell type enhanced, 222.9 nCPM)
- LOC122455342 (testis-specific serine/proline-rich protein): (cell type enhanced, 66.0 nCPM)
- GRIN3B (glutamate ionotropic receptor NMDA type subunit 3B): (cell type enhanced, 11.4 nCPM)
- MMP21: (cell type enhanced, 29.6 nCPM)
- PTRH2 (peptidyl-tRNA hydrolase 2): (cell type enhanced, 229.7 nCPM)
- RSKR: (cell type enhanced, 13.6 nCPM)
- PTGIS: (cell type enhanced, 161.5 nCPM)
- CDON: (cell type enhanced, 129.6 nCPM)
- SERTM1: (cell type enhanced, 18.2 nCPM)
- SOD2: (cell type enhanced, 3625.0 nCPM)
- COX20: (cell type enriched, 1571.4 nCPM)
- ZNF732: (cell type enhanced, 6.8 nCPM)
- ARSH: (cell type enhanced, 2.3 nCPM)
- NEMP2: (cell type enhanced, 40.9 nCPM)
- BPIFB4: (cell type enhanced, 2.3 nCPM)
- KDM6B: (cell type enhanced, 600.4 nCPM)
- RBM7: (cell type enhanced, 13.6 nCPM)
- CD300LD (CD300 molecule like family member d): (cell type enhanced, 2.3 nCPM)
- ADARB1: (cell type enhanced, 211.5 nCPM)
- RIPOR3: (cell type enhanced, 252.4 nCPM)
- CXCR5: (group enriched, 70.5 nCPM)
- DAPK1: (cell type enhanced, 707.3 nCPM)
- NFE2L3: (cell type enhanced, 1050.7 nCPM)
- ACKR4: (cell type enhanced, 45.5 nCPM)
- FBXW12: (group enriched, 50.0 nCPM)
- MYH10: (cell type enhanced, 723.2 nCPM)
- ENSG00000274944: (cell type enhanced, 2.3 nCPM)
- LIG3: (cell type enhanced, 95.5 nCPM)
- USP45: (cell type enhanced, 209.2 nCPM)
- ENSG00000283208: (cell type enhanced, 70.5 nCPM)
- PLEKHG6: (cell type enhanced, 129.6 nCPM)
- CALCB: (cell type enhanced, 61.4 nCPM)
- STPG4: (cell type enhanced, 40.9 nCPM)
- ACSL4: (cell type enhanced, 459.4 nCPM)
- FILIP1L: (cell type enhanced, 1043.8 nCPM)
- PARG: (cell type enhanced, 363.9 nCPM)
- TCHP: (cell type enhanced, 177.4 nCPM)
- GFPT2: (cell type enhanced, 914.2 nCPM)
- SLC46A1: (cell type enhanced, 81.9 nCPM)
- C19orf44 (chromosome 19 open reading frame 44): (cell type enhanced, 31.8 nCPM)
- RB1CC1: (cell type enhanced, 730.0 nCPM)
- BBS2: (cell type enhanced, 286.5 nCPM)
- AUNIP (aurora kinase A and ninein interacting protein): (cell type enhanced, 47.8 nCPM)
- SIAE: (cell type enhanced, 97.8 nCPM)
- RHOBTB2: (cell type enhanced, 141.0 nCPM)
- MSLNL: (cell type enriched, 79.6 nCPM)
- GSTCD: (cell type enhanced, 200.1 nCPM)
- SYT2: (cell type enhanced, 52.3 nCPM)
- PLET1: (cell type enhanced, 61.4 nCPM)
- OR1L6: (cell type enhanced, 4.5 nCPM)
- GPR68: (cell type enhanced, 36.4 nCPM)
- REDIC1: (cell type enhanced, 81.9 nCPM)
- ZNF575: (cell type enhanced, 13.6 nCPM)
- NOCT: (cell type enhanced, 206.9 nCPM)
- AGFG2: (cell type enhanced, 106.9 nCPM)
- CEP72: (cell type enhanced, 40.9 nCPM)
- FANCA: (cell type enhanced, 95.5 nCPM)
- ASB14: (cell type enhanced, 68.2 nCPM)
- TAC4: (cell type enhanced, 25.0 nCPM)
- SMTNL2: (cell type enhanced, 40.9 nCPM)
- SLAMF8: (cell type enhanced, 6.8 nCPM)
- KHNYN: (cell type enhanced, 88.7 nCPM)
- SLC16A3: (cell type enhanced, 379.8 nCPM)
- NKIRAS1: (cell type enhanced, 204.7 nCPM)
- DNAJC14: (group enriched, 47.8 nCPM)
- ENSG00000285733: (cell type enriched, 61.4 nCPM)
- C6orf120: (cell type enhanced, 104.6 nCPM)
- SLC43A3: (cell type enhanced, 6.8 nCPM)
- GCNT7: (cell type enhanced, 111.4 nCPM)
- COG8: (cell type enhanced, 52.3 nCPM)
- VPS54: (cell type enhanced, 709.5 nCPM)
- OR3A3: (cell type enhanced, 2.3 nCPM)
- SPDYE18: (cell type enhanced, 77.3 nCPM)
- FLRT1: (cell type enhanced, 15.9 nCPM)
- LCT: (cell type enhanced, 2.3 nCPM)
- OMG: (cell type enhanced, 234.2 nCPM)
- ENSG00000263620: (cell type enriched, 43.2 nCPM)
- FAM53B: (cell type enhanced, 2.3 nCPM)
- BNC1: (cell type enhanced, 154.6 nCPM)
- TBX5: (cell type enhanced, 13.6 nCPM)
- NPY4R (neuropeptide Y receptor Y4): (cell type enriched, 2.3 nCPM)
- ZNHIT3: (cell type enhanced, 9.1 nCPM)
- RSPO1: (cell type enhanced, 20.5 nCPM)
- ESR1: (cell type enhanced, 436.6 nCPM)
- UTS2: (cell type enhanced, 20.5 nCPM)
- ALDH1A3: (cell type enhanced, 334.3 nCPM)
- SPSB2: (cell type enhanced, 109.2 nCPM)
- ZXDB: (cell type enhanced, 27.3 nCPM)
- NAF1: (cell type enhanced, 159.2 nCPM)
- EEF1AKMT3: (cell type enhanced, 27.3 nCPM)
- GALR3: (cell type enhanced, 2.3 nCPM)
- LRRC19: (cell type enhanced, 29.6 nCPM)
- HPSE: (cell type enhanced, 88.7 nCPM)
- DIPK1A: (cell type enhanced, 263.8 nCPM)
- MRAP: (cell type enhanced, 86.4 nCPM)
- LMTK1: (cell type enhanced, 152.4 nCPM)
- CCR8: (group enriched, 2.3 nCPM)
- TWF2: (cell type enhanced, 18.2 nCPM)
- RAPH1: (cell type enhanced, 384.3 nCPM)
- FAS: (cell type enhanced, 95.5 nCPM)
- AMZ1: (cell type enhanced, 88.7 nCPM)
- TACR1: (cell type enhanced, 341.1 nCPM)
- ENSG00000173867: (cell type enhanced, 18.2 nCPM)
- KCNT2: (cell type enhanced, 1150.7 nCPM)
- CCNJ: (cell type enhanced, 34.1 nCPM)
- NUP188: (cell type enhanced, 81.9 nCPM)
- MATN1: (cell type enhanced, 18.2 nCPM)
- METTL6: (cell type enhanced, 136.4 nCPM)
- ASMTL: (cell type enhanced, 145.5 nCPM)
- NUTM2G: (cell type enhanced, 36.4 nCPM)
- ZNF596: (cell type enhanced, 200.1 nCPM)
- PEAK3: (cell type enhanced, 20.5 nCPM)
- RAG2: (cell type enhanced, 4.5 nCPM)
- KCNG2: (cell type enhanced, 172.8 nCPM)
- SYNE1: (cell type enhanced, 1614.6 nCPM)
- ENSG00000256646: (cell type enhanced, 4.5 nCPM)
- AP4S1: (cell type enhanced, 316.1 nCPM)
- NGF: (cell type enhanced, 61.4 nCPM)
- ABI3BP: (cell type enhanced, 343.4 nCPM)
- FAM153A: (cell type enhanced, 111.4 nCPM)
- PMM2: (cell type enhanced, 313.8 nCPM)
- MYO1H: (cell type enhanced, 29.6 nCPM)
- RHD: (cell type enhanced, 163.7 nCPM)
- BTBD18: (cell type enhanced, 70.5 nCPM)
- THBS2: (cell type enhanced, 197.9 nCPM)
- TNFSF14: (cell type enhanced, 54.6 nCPM)
- RAB6C: (group enriched, 15.9 nCPM)
- NEIL1: (cell type enhanced, 150.1 nCPM)
- CCNK: (cell type enhanced, 432.1 nCPM)
- ELOVL2: (cell type enhanced, 293.4 nCPM)
- NCBP2L: (cell type enhanced, 40.9 nCPM)
- ANGPTL6: (cell type enhanced, 40.9 nCPM)
- PFN2: (cell type enhanced, 29.6 nCPM)
- LAMA2: (cell type enhanced, 1248.5 nCPM)
- CD200: (cell type enhanced, 261.5 nCPM)
- GLRA1: (cell type enhanced, 15.9 nCPM)
- CLOCK: (cell type enhanced, 514.0 nCPM)
- VEGFC: (cell type enhanced, 127.4 nCPM)
- POLR1C: (cell type enhanced, 236.5 nCPM)
- PCDH12 (protocadherin 12): (cell type enhanced, 84.1 nCPM)
- MN1: (cell type enhanced, 116.0 nCPM)
- INKA2: (cell type enhanced, 120.5 nCPM)
- AFAP1: (cell type enhanced, 186.5 nCPM)
- SHOX: (cell type enhanced, 2.3 nCPM)
- PCGF3: (cell type enhanced, 188.8 nCPM)
- MUSK (muscle associated receptor tyrosine kinase): (cell type enhanced, 429.8 nCPM)
- ZNF132: (cell type enhanced, 11.4 nCPM)
- OR9Q1: (cell type enhanced, 9.1 nCPM)
- PRMT7: (cell type enhanced, 279.7 nCPM)
- ZNF593OS: (cell type enhanced, 91.0 nCPM)
- PROX2: (cell type enhanced, 6.8 nCPM)
- CHAC1: (cell type enhanced, 125.1 nCPM)
- PRRT1B: (cell type enhanced, 6.8 nCPM)
- INSYN2B: (cell type enhanced, 50.0 nCPM)
- SRSF12 (serine and arginine rich splicing factor 12): (cell type enhanced, 307.0 nCPM)
- SYT1: (cell type enhanced, 1344.0 nCPM)
- C1QTNF1: (cell type enhanced, 104.6 nCPM)
- PPRC1 (PPARG related coactivator 1): (cell type enhanced, 131.9 nCPM)
- SKIC2: (cell type enhanced, 47.8 nCPM)
- OR11G2: (cell type enhanced, 2.3 nCPM)
- CEP68: (cell type enhanced, 177.4 nCPM)
- NYAP1: (cell type enhanced, 31.8 nCPM)
- SMIM18: (cell type enhanced, 13.6 nCPM)
- LYSMD4: (cell type enhanced, 40.9 nCPM)
- CCDC192 (coiled-coil domain containing 192): (cell type enhanced, 52.3 nCPM)
- ENSG00000285982: (cell type enhanced, 211.5 nCPM)
- IL17REL: (cell type enhanced, 34.1 nCPM)
- AKAP19 (A-kinase anchoring protein 19): (cell type enhanced, 382.1 nCPM)
- ENSG00000270299: (cell type enhanced, 2.3 nCPM)
- SPDYE1: (cell type enhanced, 88.7 nCPM)
- DNAAF19: (cell type enhanced, 18.2 nCPM)
- SHOC1: (cell type enhanced, 413.9 nCPM)
- ENSG00000289724: (cell type enhanced, 2.3 nCPM)
- CYP27B1: (cell type enhanced, 4.5 nCPM)
- TLL1: (cell type enhanced, 577.6 nCPM)
- TMEM266: (cell type enhanced, 72.8 nCPM)
- OR14A2: (cell type enhanced, 4.5 nCPM)
- PKD1L3: (group enriched, 97.8 nCPM)
- UTS2B: (cell type enhanced, 50.0 nCPM)
- HCRTR1 (hypocretin receptor 1): (cell type enhanced, 38.7 nCPM)
- SPDYE10: (cell type enhanced, 34.1 nCPM)
- LYG1: (cell type enhanced, 15.9 nCPM)
- SPACA6 (sperm acrosome associated 6): (cell type enriched, 2174.1 nCPM)
- CC2D2A (coiled-coil and C2 domain containing 2A): (cell type enhanced, 268.3 nCPM)
- NECAB1: (cell type enhanced, 213.8 nCPM)
- PIGF: (cell type enhanced, 247.9 nCPM)
- IL3RA: (group enriched, 504.9 nCPM)
- USHBP1: (cell type enhanced, 61.4 nCPM)
- ECM2: (cell type enhanced, 166.0 nCPM)
- C1QTNF8: (cell type enhanced, 2.3 nCPM)
- PM20D1: (cell type enhanced, 13.6 nCPM)
- SLC26A9: (cell type enhanced, 50.0 nCPM)
- IL4: (cell type enhanced, 2.3 nCPM)
- TRPC5: (cell type enhanced, 22.7 nCPM)
- NME9 (NME/NM23 family member 9): (cell type enhanced, 109.2 nCPM)
- GSDMC: (cell type enhanced, 2.3 nCPM)
- TPH2: (cell type enriched, 141.0 nCPM)
- IFNAR2-IL10RB: (cell type enhanced, 4.5 nCPM)
- SPIN2A (spindlin family member 2A): (cell type enhanced, 2.3 nCPM)
- HIC1: (cell type enhanced, 31.8 nCPM)
- CCAR2: (cell type enhanced, 77.3 nCPM)
- TTLL8: (cell type enhanced, 6.8 nCPM)
- ANKUB1: (cell type enhanced, 595.8 nCPM)
- CRYBA1: (cell type enhanced, 9.1 nCPM)
- CENPO: (cell type enhanced, 38.7 nCPM)
- PALS1: (cell type enhanced, 329.8 nCPM)
- HROB: (cell type enhanced, 25.0 nCPM)
- G6PC3: (cell type enhanced, 204.7 nCPM)
- ANAPC10: (cell type enhanced, 34.1 nCPM)
- DDX25: (group enriched, 352.5 nCPM)
- ENSG00000249209: (group enriched, 1798.8 nCPM)
- TCF7: (cell type enhanced, 186.5 nCPM)
- LRRC17: (cell type enhanced, 63.7 nCPM)
- CCN4: (cell type enhanced, 18.2 nCPM)
- THPO: (cell type enhanced, 2.3 nCPM)
- EOLA1: (cell type enhanced, 47.8 nCPM)
- ZNF850: (cell type enhanced, 68.2 nCPM)
- PGAM5: (cell type enhanced, 29.6 nCPM)
- SNX22: (cell type enhanced, 97.8 nCPM)
- NT5C1B-RDH14: (group enriched, 77.3 nCPM)
- PHF24: (cell type enhanced, 20.5 nCPM)
- MELTF (melanotransferrin): (cell type enhanced, 66.0 nCPM)
- TRIM64C: (cell type enriched, 2.3 nCPM)
- INO80: (cell type enriched, 3547.7 nCPM)
- STK32B: (cell type enhanced, 129.6 nCPM)
- STEAP2: (group enriched, 307.0 nCPM)
- PYDC1: (cell type enhanced, 4.5 nCPM)
- ZNF331: (cell type enhanced, 2083.1 nCPM)
- CCR10: (cell type enhanced, 61.4 nCPM)
- TXNL4B (thioredoxin like 4B): (group enriched, 641.3 nCPM)
- SLC51A: (cell type enhanced, 88.7 nCPM)
- SH2D5: (cell type enhanced, 4.5 nCPM)
- REXO5: (cell type enhanced, 450.3 nCPM)
- ZDHHC23: (cell type enhanced, 36.4 nCPM)
- CC2D2B (coiled-coil and C2 domain containing 2B): (cell type enhanced, 127.4 nCPM)
- NLRC3: (cell type enhanced, 61.4 nCPM)
- OR10H5: (cell type enhanced, 2.3 nCPM)
- FRS3: (cell type enhanced, 116.0 nCPM)
- MMRN2: (cell type enhanced, 61.4 nCPM)
- DLD: (cell type enhanced, 263.8 nCPM)
- CPNE5: (cell type enhanced, 63.7 nCPM)
- FGF23: (cell type enhanced, 2.3 nCPM)
- BTD: (cell type enhanced, 359.3 nCPM)
- GGPS1: (cell type enhanced, 332.0 nCPM)
- TMEFF2: (cell type enhanced, 1669.2 nCPM)
- HEG1: (cell type enhanced, 395.7 nCPM)
- ASPN (asporin): (cell type enhanced, 127.4 nCPM)
- ENSG00000286143: (cell type enhanced, 6.8 nCPM)
- RFLNA: (cell type enhanced, 84.1 nCPM)
- SLC22A4: (cell type enhanced, 279.7 nCPM)
- THAP10: (cell type enhanced, 29.6 nCPM)
- C9orf43: (cell type enhanced, 43.2 nCPM)
- LAMB4: (cell type enhanced, 29.6 nCPM)
- ENSG00000284512: (cell type enhanced, 38.7 nCPM)
- SRRM5: (cell type enhanced, 38.7 nCPM)
- KHDC1: (cell type enhanced, 72.8 nCPM)
- SHC1: (cell type enhanced, 20.5 nCPM)
- RASL11A: (cell type enhanced, 50.0 nCPM)
- TNS4: (cell type enhanced, 270.6 nCPM)
- RASA1: (cell type enhanced, 1407.7 nCPM)
- BMP2: (cell type enhanced, 81.9 nCPM)
- DGAT2L6: (cell type enhanced, 9.1 nCPM)
- S100G: (cell type enhanced, 2.3 nCPM)
- SUN2: (cell type enhanced, 425.3 nCPM)
- IAH1: (cell type enhanced, 370.7 nCPM)
- MILR1: (cell type enhanced, 102.3 nCPM)
- SPATA31G1: (cell type enhanced, 109.2 nCPM)
- ENSG00000131152: (cell type enhanced, 9.1 nCPM)
- ALX4: (cell type enhanced, 15.9 nCPM)
- FLRT2: (cell type enhanced, 568.5 nCPM)
- ANGPT2: (cell type enhanced, 263.8 nCPM)
- ABCB9: (cell type enhanced, 72.8 nCPM)
- ASTE1: (cell type enhanced, 66.0 nCPM)
- FIBCD1: (cell type enhanced, 11.4 nCPM)
- GJD3: (cell type enhanced, 4.5 nCPM)
- COBL: (cell type enhanced, 784.6 nCPM)
- ROR2: (cell type enhanced, 400.2 nCPM)
- CTNS: (cell type enhanced, 104.6 nCPM)
- ENSG00000257411: (cell type enhanced, 11.4 nCPM)
- NPB: (cell type enhanced, 13.6 nCPM)
- SEC14L3: (cell type enhanced, 6.8 nCPM)
- CCDC18: (cell type enhanced, 434.4 nCPM)
- ZNF154: (cell type enhanced, 25.0 nCPM)
- CD19: (cell type enhanced, 6.8 nCPM)
- IFNL2 (interferon lambda 2): (cell type enhanced, 2.3 nCPM)
- SLC2A7: (cell type enhanced, 2.3 nCPM)
- SLC1A1 (solute carrier family 1 member 1): (cell type enhanced, 211.5 nCPM)
- SMCO2: (cell type enhanced, 6.8 nCPM)
- ABR: (cell type enhanced, 177.4 nCPM)
- NPIPB13: (cell type enhanced, 11.4 nCPM)
- ZBTB17: (cell type enhanced, 79.6 nCPM)
- PLA2G4D: (cell type enhanced, 4.5 nCPM)
- SPRTN: (cell type enhanced, 104.6 nCPM)
- DEFB124: (cell type enhanced, 4.5 nCPM)
- ENSG00000272104: (group enriched, 25.0 nCPM)
- S100A5: (cell type enhanced, 2.3 nCPM)
- TSTD3P: (cell type enhanced, 311.6 nCPM)
- DPH1: (cell type enriched, 825.5 nCPM)
- SYTL3: (cell type enhanced, 923.3 nCPM)
- ENSG00000283761: (cell type enhanced, 6.8 nCPM)
- ZNF20: (cell type enhanced, 22.7 nCPM)
- GNPDA2 (glucosamine-6-phosphate deaminase 2): (cell type enhanced, 86.4 nCPM)
- NKPD1: (cell type enhanced, 6.8 nCPM)
- GPR82 (G protein-coupled receptor 82): (cell type enhanced, 29.6 nCPM)
- OR1L8: (cell type enhanced, 2.3 nCPM)
- LRRN3: (cell type enhanced, 150.1 nCPM)
- ERI2: (cell type enhanced, 197.9 nCPM)
- RTEL1: (cell type enhanced, 6.8 nCPM)
- GLRA2: (cell type enhanced, 22.7 nCPM)
- FAM227B: (cell type enhanced, 413.9 nCPM)
- ENO4: (cell type enhanced, 354.8 nCPM)
- NTSR1: (cell type enhanced, 6.8 nCPM)
- UAP1: (cell type enhanced, 307.0 nCPM)
- RHOXF1P3: (cell type enhanced, 22.7 nCPM)
- CNTNAP3C: (cell type enhanced, 11.4 nCPM)
- PDCD1LG2: (cell type enhanced, 18.2 nCPM)
- NUDT17: (cell type enhanced, 11.4 nCPM)
- OSGEPL1: (cell type enhanced, 77.3 nCPM)
- ZDHHC15: (cell type enhanced, 70.5 nCPM)
- ARHGEF39: (cell type enhanced, 54.6 nCPM)
- IL12RB2: (cell type enhanced, 116.0 nCPM)
- FAT1 (FAT atypical cadherin 1): (cell type enhanced, 327.5 nCPM)
- ENSG00000260007: (cell type enhanced, 54.6 nCPM)
- CHRM5: (cell type enhanced, 204.7 nCPM)
- ENSG00000289809: (cell type enhanced, 220.6 nCPM)
- ENSG00000283782: (cell type enhanced, 368.4 nCPM)
- HOMER1: (cell type enhanced, 934.7 nCPM)
- ZNF233: (group enriched, 45.5 nCPM)
- ZNF37A (zinc finger protein 37A): (cell type enhanced, 2.3 nCPM)
- LHFPL5: (cell type enhanced, 59.1 nCPM)
- ENSG00000288671: (group enriched, 13.6 nCPM)
- LRRC37A2: (cell type enhanced, 36.4 nCPM)
- DBNDD1: (cell type enhanced, 18.2 nCPM)
- HEPHL1: (cell type enhanced, 45.5 nCPM)
- MTHFD1: (cell type enhanced, 102.3 nCPM)
- TBX18: (cell type enhanced, 79.6 nCPM)
- COL8A1: (cell type enhanced, 423.0 nCPM)
- FOXN4: (cell type enhanced, 4.5 nCPM)
- RNF215 (ring finger protein 215): (cell type enhanced, 66.0 nCPM)
- IL16: (cell type enhanced, 116.0 nCPM)
- OPTC: (cell type enriched, 20.5 nCPM)
- ABITRAM: (cell type enhanced, 127.4 nCPM)
- PAGR1 (PAXIP1 associated glutamate rich protein 1): (cell type enriched, 18.2 nCPM)
- NUTM2B (NUT family member 2B): (cell type enhanced, 2.3 nCPM)
- TMEM114: (cell type enhanced, 2.3 nCPM)
- MAGEE2: (cell type enhanced, 2.3 nCPM)
- ENTHD1: (cell type enhanced, 31.8 nCPM)
- BEST1: (group enriched, 998.3 nCPM)
- TICRR: (cell type enhanced, 15.9 nCPM)
- BYSL: (cell type enhanced, 36.4 nCPM)
- ZNF655: (cell type enhanced, 9.1 nCPM)
- SPC24 (SPC24 component of NDC80 kinetochore complex): (cell type enhanced, 134.2 nCPM)
- CD160: (cell type enhanced, 29.6 nCPM)
- DNAH2: (cell type enhanced, 38.7 nCPM)
- SEC22C (SEC22 homolog C, vesicle trafficking protein): (cell type enhanced, 134.2 nCPM)
- LRRTM2: (cell type enhanced, 79.6 nCPM)
- TSHR: (cell type enhanced, 147.8 nCPM)
- CD180: (cell type enhanced, 22.7 nCPM)
- SLC10A1: (cell type enhanced, 109.2 nCPM)
- PNPLA5: (cell type enhanced, 2.3 nCPM)
- ALDH1A2: (cell type enhanced, 1000.6 nCPM)
- SLC9C1: (cell type enhanced, 36.4 nCPM)
- ENSG00000255730: (cell type enhanced, 27.3 nCPM)
- TBX4: (cell type enhanced, 2.3 nCPM)
- ZSWIM1: (cell type enhanced, 9.1 nCPM)
- FRAS1: (cell type enhanced, 445.7 nCPM)
- USP12: (cell type enhanced, 382.1 nCPM)
- TRIM46: (cell type enhanced, 25.0 nCPM)
- ADAMTSL4: (cell type enhanced, 345.7 nCPM)
- KCNJ13: (cell type enhanced, 79.6 nCPM)
- MTHFD1L: (cell type enhanced, 343.4 nCPM)
- GART: (cell type enhanced, 141.0 nCPM)
- ACSM1 (acyl-CoA synthetase medium chain family member 1): (group enriched, 432.1 nCPM)
- INSYN2A (inhibitory synaptic factor 2A): (cell type enhanced, 234.2 nCPM)
- STEAP1: (cell type enhanced, 54.6 nCPM)
- CRLF1: (cell type enhanced, 147.8 nCPM)
- LPAR6: (cell type enhanced, 343.4 nCPM)
- MAB21L2: (cell type enhanced, 9.1 nCPM)
- MYRF: (cell type enhanced, 111.4 nCPM)
- SULF1: (cell type enhanced, 338.8 nCPM)
- WNT16: (cell type enhanced, 6.8 nCPM)
- ABCC11: (cell type enhanced, 218.3 nCPM)
- CUL4B: (cell type enhanced, 166.0 nCPM)
- CLIC4 (CLIC family member 4): (cell type enhanced, 755.0 nCPM)
- KNDC1: (cell type enhanced, 77.3 nCPM)
- LBHD1: (cell type enhanced, 79.6 nCPM)
- BDKRB1: (cell type enhanced, 22.7 nCPM)
- SLC20A1: (cell type enhanced, 434.4 nCPM)
- NUTM2A: (cell type enhanced, 6.8 nCPM)
- NID2: (cell type enhanced, 70.5 nCPM)
- NCR3LG1: (cell type enhanced, 113.7 nCPM)
- RGS6: (cell type enhanced, 350.2 nCPM)
- FOXH1 (forkhead box H1): (cell type enhanced, 34.1 nCPM)
- SLC7A2: (cell type enhanced, 482.1 nCPM)
- LEO1: (cell type enhanced, 236.5 nCPM)
- C11orf65: (cell type enhanced, 227.4 nCPM)
- SLC60A2 (solute carrier family 60 member 2): (cell type enhanced, 1018.8 nCPM)
- PRORP: (group enriched, 84.1 nCPM)
- ENSG00000273088: (cell type enhanced, 15.9 nCPM)

Gene class: Elevated expression in Epicardial cells (cell type)
